GO term: phosphatidylethanolamine floppase activity
Species: Canis lupus familiaris
Database: Gene Ontology annotations
Description: Catalysis of the movement of phosphatidylethanolamine from the cytosolic to the exoplasmic leaflet of a membrane, using energy from the hydrolysis of ATP.
Identifier: GO:0140341
Synonyms: phosphatidylethanolamine floppase activity (cytosolic to exoplasmic leaflet)
Parent terms: is a floppase activity
Aspect: molecular function
Evidence codes: IEA electronic annotation

Genes annotated directly (1):
- ABCB1 (ATP binding cassette subfamily B member 1): enables, IEA
